TG(18:2(9Z,12Z)/22:1(13Z)/20:4(5Z,8Z,11Z,14Z))
Homo sapiens, Harmonizome dataset HMDB Metabolites of Enzymes

Link: http://www.hmdb.ca/metabolites/HMDB52595
Set type: metabolite
Association: protein-metabolite associations by manual literature curation
Measurement: association by literature curation

Genes (34):
APOA1, APOA4, APOA5, APOB, APOC3, APOE, CD36, CEL, CES1, CETP, CPT1A, CPT1B, CPT2, DGAT1, DGAT2, LIPA, LIPC, LIPE, LIPF, LIPG, LPL, MGLL, MOGAT1, MOGAT2, MOGAT3,
MTTP, P4HB, PLB1, PNLIP, PNLIPRP1, PNLIPRP2, PNPLA3, PNPLA4, SLC27A1
